Organism: Homo sapiens
Source: Harmonizome dataset GO Biological Process Annotations 2025
Set type: biological process
Association: gene-biological process associations from curated gene annotations
Measurement: association by literature curation

Genes (15):
- WBP2 (WW domain binding protein 2)
- NABP2 (nucleic acid binding protein 2)
- ZNF827 (zinc finger protein 827)
- TERT (telomerase reverse transcriptase)
- NIPBL (NIPBL cohesin loading factor)
- LRWD1 (leucine rich repeats and WD repeat domain containing 1)
- MACROH2A2 (macroH2A.2 histone)
- RUVBL2 (RuvB like AAA ATPase 2)
- POT1 (protection of telomeres 1)
- ACD (ACD shelterin complex subunit and telomerase recruitment factor)
- BRCA2 (BRCA2 DNA repair associated)
- SGF29 (SAGA complex associated factor 29)
- H1-5 (H1.5 linker histone, cluster member)
- CTCFL (CCCTC-binding factor like)
- MACROH2A1 (macroH2A.1 histone)

Gene list: establishment of protein localization to chromosome
The directed movement of a protein to a specific location on a chromosome. (Gene Ontology, GO_0070199)
Link: http://amigo.geneontology.org/amigo/term/GO:0070199
